Set: TG(22:1(13Z)/18:1(11Z)/20:4(5Z,8Z,11Z,14Z))
Species: Homo sapiens
Database: Harmonizome dataset HMDB Metabolites of Enzymes
Link: http://www.hmdb.ca/metabolites/HMDB51567
Set type: metabolite
Association: protein-metabolite associations by manual literature curation
Measurement: association by literature curation

Genes (34):
MOGAT3 APOE SLC27A1 DGAT1 PNLIPRP1 LIPF MOGAT2 APOA1 CPT2 CD36 APOC3 CETP MTTP LIPA PNLIPRP2 CPT1B APOA5 LIPE MOGAT1 LPL CPT1A APOB LIPG CES1 CEL
PNPLA4 PLB1 P4HB PNPLA3 APOA4 DGAT2 LIPC PNLIP MGLL
